BL320 (BRCA2)
Homo sapiens, Harmonizome dataset NURSA Protein Complexes

Set type: protein complex
Association: protein-protein complex associations by identification of protein in complex recovered using IP-MS
Measurement: protein complex by immuno-precipitation followed by mass spectrometry

Genes (319):
ABCA13, ACTB, ACTC1, ACTL6A, ACTR6, AGAP1, AHCY, AHNAK, ALDOA, ALPI, ALYREF, ANLN, ANXA1, ANXA2, API5, ARF3, ARF4, ARHGEF2, ARL8B, ATF2, BAG2, BARD1, BDP1, BEND3, BOD1L1,
BRCA2, BRD8, BZW1, C4A, CACYBP, CAND1, CCAR2, CCNT1, CCT2, CCT4, CCT6A, CCT7, CCT8, CDC5L, CDK9, CFAP410, CHD6, CKAP5, CLASP1, CLASP2, CLTC, CNOT1, CNOT2, CPSF6, CPSF7,
CSE1L, CSNK2A1, CSNK2B, CSTA, DARS1, DCD, DCTN2, DDB1, DDX17, DDX19B, DDX23, DDX39A, DDX3Y, DDX46, DDX5, DDX52, DHX15, DHX9, DKC1, DMAP1, DNM2, DOCK7, DSP, EEF1A1, EEF1A2,
EEF1G, EEF2, EFTUD2, EIF4A1, EIF4A2, EIF4E2, ELAVL1, ELF1, ELOA, ENO1, EP400, EPC1, EPC2, EPRS1, EXOSC6, FAM50B, FEN1, FLNA, FLYWCH2, FNBP1, FUBP1, GAPDH, GATAD2B, GIGYF2, GOLGA5,
GPI, GTF2I, GTF3C3, H1-1, H1-10, H1-2, H2AC14, HCFC1, HDAC1, HDAC2, HEXIM1, HLTF, HNRNPA2B1, HNRNPC, HNRNPD, HNRNPF, HNRNPK, HNRNPL, HNRNPM, HNRNPU, HSP90AA1, HSP90AB1, HSP90B1, HSPA1A, HSPA1B,
HSPA1L, HSPA5, HSPA6, HSPA8, HSPA9, HSPB1, HSPD1, IARS1, ILF2, ILF3, INTS1, INTS4, IQGAP1, IRF2BP2, KCTD3, KEAP1, KIF23, KIFC1, KPNA1, KPNB1, LARP7, LDHA, LDHB, LMNA, LRCH1,
LUC7L2, LUZP1, MATR3, MBTD1, MEPCE, MOB1A, MOCOS, MORF4L1, MRE11, MRGBP, MTA2, MYBBP1A, MYH9, NAT10, NBN, NCOA2, NDRG1, NELFA, NF1, NOLC1, NONO, NOP56, NPM1, NSUN2, NUCLEOLIN,
NUDT21, NUMA1, NUP153, P4HB, PALB2, PARP1, PATL1, PCBP1, PCBP2, PCCA, PCYT2, PDIA6, PGAM1, PGK1, PHF14, PHF8, PHGDH, PI4KB, PKM, PLOD1, POLDIP3, POLR1B, POLR1C, PRDX1, PRDX2,
PRDX6, PRPF19, PRPF6, PRPF8, PTBP1, PTBP3, PUF60, RACGAP1, RAD50, RAD51, RAN, RAPGEF1, RAVER1, RBBP4, RBM14, RBM15, RBM39, RBMXL1, RCN1, RCOR1, RFC2, RFC3, RFC4, RFC5, RIF1,
RNF2, RPL10, RPL11, RPL12, RPL13A, RPL14, RPL15, RPL17P39, RPL18, RPL18P4, RPL19, RPL3, RPL7, RPL7A, RPLP0, RPS18, RPS25, RPS27A, RPS3, RPS4X, RPS6, RPS7, RPS8, RPS9, RPSA,
RSRC2, RUVBL1, RUVBL2, S100A7, SACK1D, SART1, SCAF8, SCAPER, SEPTIN2, SEPTIN6, SEPTIN7, SEPTIN9, SERPINB1, SET, SF3B1, SF3B3, SFPQ, SHKBP1, SIN3A, SIPA1L3, SMARCA4, SMARCC2, SMARCE1, SMC1A, SMC3,
SNRNP200, SRCAP, SRF, SRRM2, SYNCRIP, TACC2, TARDBP, TBL1XR1, TCOF1, TENT2, TFG, TKT, TMPO, TOP1, TOP2A, TOP2B, TPI1, TRIM21, TRIP13, TRRAP, TUBA1B, TUBA1C, TUBA3E, TUBA4A, TUBB,
TUBB4B, TUBB6, U2AF2, UBA1, VIM, VPS72, VPS8, WDR5, WDR81, WDR91, WRNIP1, XPO1, XRCC6, YEATS4, YWHAB, YWHAE, YWHAZ, ZMYM2, ZNF598
